# pneumoconiosis

Organism: Homo sapiens
Source: Harmonizome dataset GAD Gene-Disease Associations
Set type: disease
Association: gene-disease associations curated from genetic association studies
Measurement: genetic association by data aggregation from genome-wide association and other genetic association studies

An interstitial lung disease that is caused by the inhalation of dust. (Human Disease Ontology, DOID_10316)

Genes (12):
HLA-DQB1, HLA-DRB1, IL1A, IL1B, IL1RN, IL6, MBL2, PLAT, PLAU, SERPINE1, TGFB1, TNF
